microRNA set: positive regulation of JUN kinase activity (GO:0043507)
Species: Mus musculus
Database: miEAA, GO Annotations indirect mature

microRNAs (170):
mmu-let-7b-5p, mmu-miR-105, mmu-miR-1187, mmu-miR-1192, mmu-miR-1195, mmu-miR-1197-3p, mmu-miR-1198-5p, mmu-miR-1199-5p, mmu-miR-122-5p, mmu-miR-1224-5p, mmu-miR-124-3p, mmu-miR-125a-5p, mmu-miR-125b-5p, mmu-miR-129-1-3p, mmu-miR-129-2-3p, mmu-miR-129-5p, mmu-miR-1306-5p, mmu-miR-130a-3p, mmu-miR-130b-3p, mmu-miR-136-5p, mmu-miR-141-3p, mmu-miR-142a-3p, mmu-miR-143-3p, mmu-miR-144-3p, mmu-miR-146a-3p,
mmu-miR-146a-5p, mmu-miR-149-5p, mmu-miR-150-5p, mmu-miR-15a-5p, mmu-miR-15b-5p, mmu-miR-16-5p, mmu-miR-17-5p, mmu-miR-181a-5p, mmu-miR-183-5p, mmu-miR-184-3p, mmu-miR-185-5p, mmu-miR-188-3p, mmu-miR-1896, mmu-miR-18a-5p, mmu-miR-18b-5p, mmu-miR-1906, mmu-miR-1907, mmu-miR-192-5p, mmu-miR-1955-3p, mmu-miR-195a-5p, mmu-miR-1970, mmu-miR-19a-3p, mmu-miR-19b-3p, mmu-miR-1b-5p, mmu-miR-200a-3p,
mmu-miR-200b-3p, mmu-miR-200c-3p, mmu-miR-202-3p, mmu-miR-215-5p, mmu-miR-216a-5p, mmu-miR-216b-5p, mmu-miR-21a-5p, mmu-miR-22-5p, mmu-miR-223-3p, mmu-miR-26a-5p, mmu-miR-27a-3p, mmu-miR-27b-3p, mmu-miR-291b-3p, mmu-miR-296-3p, mmu-miR-297a-5p, mmu-miR-297b-5p, mmu-miR-297c-5p, mmu-miR-298-5p, mmu-miR-301a-3p, mmu-miR-301b-3p, mmu-miR-3064-5p, mmu-miR-3070-2-3p, mmu-miR-3070-3p, mmu-miR-3082-5p, mmu-miR-3085-3p,
mmu-miR-3089-5p, mmu-miR-3097-3p, mmu-miR-30e-5p, mmu-miR-31-5p, mmu-miR-322-5p, mmu-miR-324-3p, mmu-miR-325-3p, mmu-miR-326-3p, mmu-miR-329-3p, mmu-miR-33-5p, mmu-miR-330-5p, mmu-miR-338-5p, mmu-miR-340-5p, mmu-miR-342-3p, mmu-miR-344d-3p, mmu-miR-344e-3p, mmu-miR-3473a, mmu-miR-3473c, mmu-miR-3473d, mmu-miR-34b-5p, mmu-miR-351-5p, mmu-miR-362-3p, mmu-miR-369-3p, mmu-miR-374b-5p, mmu-miR-376c-3p,
mmu-miR-410-3p, mmu-miR-425-5p, mmu-miR-429-3p, mmu-miR-433-3p, mmu-miR-450b-5p, mmu-miR-465a-5p, mmu-miR-465b-5p, mmu-miR-465c-5p, mmu-miR-466a-5p, mmu-miR-466b-3p, mmu-miR-466c-3p, mmu-miR-466d-5p, mmu-miR-466e-5p, mmu-miR-466f, mmu-miR-466f-3p, mmu-miR-466f-5p, mmu-miR-466g, mmu-miR-466h-5p, mmu-miR-466i-3p, mmu-miR-466i-5p, mmu-miR-466j, mmu-miR-466k, mmu-miR-466l-5p, mmu-miR-466m-3p, mmu-miR-466m-5p,
mmu-miR-466n-5p, mmu-miR-466o-3p, mmu-miR-466p-3p, mmu-miR-466p-5p, mmu-miR-466q, mmu-miR-467f, mmu-miR-495-3p, mmu-miR-497a-5p, mmu-miR-499-5p, mmu-miR-503-5p, mmu-miR-509-5p, mmu-miR-511-3p, mmu-miR-5127, mmu-miR-5135, mmu-miR-544-5p, mmu-miR-5627-5p, mmu-miR-590-3p, mmu-miR-590-5p, mmu-miR-599, mmu-miR-666-5p, mmu-miR-669c-3p, mmu-miR-669f-3p, mmu-miR-669m-5p, mmu-miR-670-5p, mmu-miR-672-5p,
mmu-miR-673-5p, mmu-miR-674-5p, mmu-miR-686, mmu-miR-693-3p, mmu-miR-694, mmu-miR-7017-5p, mmu-miR-705, mmu-miR-706, mmu-miR-717, mmu-miR-721, mmu-miR-741-3p, mmu-miR-758-3p, mmu-miR-759, mmu-miR-7b-5p, mmu-miR-872-5p, mmu-miR-876-5p, mmu-miR-877-5p, mmu-miR-882, mmu-miR-9-5p, mmu-miR-92a-3p
